Relations of Homo sapiens IGF1R in MSigDB transcription factor motif sets, through Pathway Commons

IGF1R has its expression controlled by FOXF2; FOXO4; GABPA; GABPB2; GCM1; GTF3A; HNF1A; HNF4A; LEF1; MAX; MAZ; MYC; MYOD1; PAX4; REPIN1; SP1; TCF3; TEF; TFAP4; ZEB1.